# primary ciliary dyskinesia 5

Organism: Xenopus laevis
Source: Alliance of Genome Resources disease annotations
Evidence codes: IEA electronic annotation

A primary ciliary dyskinesia that is characterized by autosomal recessive inheritance with early onset of a progressive decline in lung function and has material basis in homozygous mutation in the HYDIN gene on chromosome 16q22.

Associated genes (2):
- hydin.L (HYDIN, axonemal central pair apparatus protein L homeolog): implicated via orthology, IEA based on HYDIN (Hsa)
- hydin.S (HYDIN, axonemal central pair apparatus protein S homeolog): implicated via orthology, IEA based on HYDIN (Hsa)

Identifier: DOID:0110617
Synonyms: CILD5; HYDIN-RELATED DISORDER; HYDIN-RELATED DISORDERS; primary ciliary dyskinesia 5 without situs inversus
Parent terms: is a primary ciliary dyskinesia
